Organism: Xenopus tropicalis
Source: Gene Ontology annotations
Aspect: cellular component
Evidence codes: IBA biological aspect of ancestor; IEA electronic annotation; ISS sequence or structural similarity

Genes annotated directly (9):
- usp30 (ubiquitin specific peptidase 30): located in, ISS; IEA
- rhot2 (ras homolog family member T2): located in, IEA; ISS | is active in, IBA
- mapkap1 (MAPK associated protein 1): is active in, ISS | located in, IEA
- pld6 (phospholipase D family member 6): located in, ISS; IEA
- atad1 (ATPase family, AAA domain containing 1): located in, ISS; IEA | is active in, IBA
- fundc1 (FUN14 domain containing 1): located in, ISS; IEA
- kmo (kynurenine 3-monooxygenase (kynurenine 3-hydroxylase)): located in, ISS; IEA | is active in, IBA
- tigar (TP53 induced glycolysis regulatory phosphatase): located in, ISS
- cisd2 (CDGSH iron sulfur domain 2): located in, ISS; IEA | is active in, IBA

Genes annotated directly: located in, IEA | is active in, IBA (19):
- bax (BCL2-associated X protein)
- bcl2 (B-cell CLL/lymphoma 2)
- cisd1 (CDGSH iron sulfur domain 1)
- fis1 (fission, mitochondrial 1)
- gdap1 (ganglioside induced differentiation associated protein 1)
- marchf5 (membrane associated ring-CH-type finger 5)
- mff (mitochondrial fission factor)
- mfn1 (mitofusin 1)
- mfn2 (mitofusin 2)
- mief1 (mitochondrial elongation factor 1)
- mief2 (mitochondrial elongation factor 2)
- pde2a (phosphodiesterase 2A)
- rhot1 (ras homolog family member T1)
- spata18a (spermatogenesis associated 18a)
- spata18b (spermatogenesis associated 18b)
- tomm70
- vdac1 (voltage-dependent anion channel 1)
- vdac2 (voltage-dependent anion channel 2)
- vdac3 (voltage-dependent anion channel 3)

Genes annotated directly: located in, IEA (60):
hkdc1, LOC101730485, abcb6, maoa, bid, LOC100487584, cpt1a, dnajc11, rtn4ip1, LOC101732742, armc10, qtrt1, LOC100489802, slc44a2, cyb5r3, mtor, XB5796436, tomm20, LOC733753, mtfr1l, letmd1, mtx2, slc25a46, LOC100495198, armc1,
mavs, tomm5, pi4kb, pgrmc1, miga2, sh3glb1, maob, qtrt2, tomm7, tafazzin, rmdn3, pgam5, mgst3, cnr1, dnm1l, synj2bp, tomm22, mtx1, samm50, myoc, miga1, cpt1b, mtx3, snn, gpam,
mul1, rps6kb1, tomm40, mtch2, cpt1al, mgst1, tomm40l, gk, hadhb, LOC108644519

Genes annotated directly: is active in, IBA (17):
- agpat4 (1-acylglycerol-3-phosphate O-acyltransferase 4)
- elf2 (E74 like ETS transcription factor 2)
- vps13a (vacuolar protein sorting 13 homolog A)
- bnip3l (BCL2/adenovirus E1B 19kDa interacting protein 3-like)
- mcl1 (MCL1, BCL2 family apoptosis regulator)
- bok (BCL2 family apoptosis regulator BOK)
- bcl2l1 (BCL2 like 1)
- bak1 (BCL2 antagonist/killer 1)
- tspo (translocator protein)
- vps13c (vacuolar protein sorting 13 homolog C)
- vps13d (vacuolar protein sorting 13 homolog D)
- mgarp (mitochondria localized glutamic acid rich protein)
- lpin1 (lipin 1)
- bcl2l2 (BCL2-like 2)
- bnip3 (BCL2/adenovirus E1B 19kDa interacting protein 3)
- vat1 (vesicle amine transport 1)
- cyb5b

Further genes annotated to more specific terms (1):
tomm6

GO term: mitochondrial outer membrane
The outer, i.e. cytoplasm-facing, lipid bilayer of the mitochondrial envelope.
Identifier: GO:0005741
Synonyms: mitochondrion outer membrane; outer mitochondrial membrane; outer mitochondrion membrane
Parent terms: is a mitochondrial membrane; is a organelle outer membrane
Child terms with annotated genes: outer mitochondrial membrane protein complex (11)
